# Currarino triad

Organism: Homo sapiens
Source: DisGeNET, all sources
Class: Disease or Syndrome

Score 0.3 or more (3):
- MNX1 (motor neuron and pancreas homeobox 1)
- PCSK5 (proprotein convertase subtilisin/kexin type 5)
- HPGD (15-hydroxyprostaglandin dehydrogenase)

Score 0.1 to 0.3 (1):
MNX1-AS2

Score below 0.1, mostly text-mined (3):
HTC2 AKR1A1 ARMC9

UMLS: C1531773
